PMC7068927-12885 2020 6709 MOESM1 ESM.docx-0-BCL11B BCL11B
Homo sapiens, Enrichr library Rummagene transcription factors

Study: PMC7068927
Set type: gene sets mined from supplementary tables of open-access papers
Resource: https://rummagene.com/

Genes (38):
- BCL2 (BCL2 apoptosis regulator)
- BCL2L1 (BCL2 like 1)
- BCL2L2 (BCL2 like 2)
- BCL3 (BCL3 transcription coactivator)
- BCL6 (BCL6 transcription repressor)
- BCL7A (BAF chromatin remodeling complex subunit BCL7A)
- BCL9 (BCL9 transcription coactivator)
- BCLAF1 (BCL2 associated transcription factor 1)
- BCOR (BCL6 corepressor)
- BCR (BCR activator of RhoGEF and GTPase)
- BIRC2 (baculoviral IAP repeat containing 2)
- BIRC3 (baculoviral IAP repeat containing 3)
- BIRC5 (baculoviral IAP repeat containing 5)
- BLM (BLM RecQ like helicase)
- BLNK (B cell linker)
- BMPR1A (bone morphogenetic protein receptor type 1A)
- BRAF (B-Raf proto-oncogene, serine/threonine kinase)
- BRCA1 (BRCA1 DNA repair associated)
- BRCA2 (BRCA2 DNA repair associated)
- BRD1 (bromodomain containing 1)
- BRD3 (bromodomain containing 3)
- BRD4 (bromodomain containing 4)
- BRIP1 (BRCA1 interacting DNA helicase 1)
- BTG1 (BTG anti-proliferation factor 1)
- BTK (Bruton tyrosine kinase)
- BUB1B (BUB1 mitotic checkpoint serine/threonine kinase B)
- CACNA1D (calcium voltage-gated channel subunit alpha1 D)
- CADM1 (cell adhesion molecule 1)
- CALR (calreticulin)
- CAMTA1 (calmodulin binding transcription activator 1)
- CANT1 (calcium activated nucleotidase 1)
- CAPRIN1 (cell cycle associated protein 1)
- CARD11 (caspase recruitment domain family member 11)
- CARM1 (coactivator associated arginine methyltransferase 1)
- CARS1 (cysteinyl-tRNA synthetase 1)
- CASP8 (caspase 8)
- CAST (calpastatin)
- KNL1 (kinetochore scaffold 1)
